Organism: Homo sapiens
Source: MSigDB 2026.2.Hs, GO molecular function

Members (16):
- EP300 (EP300 lysine acetyltransferase)
- KAT2B (lysine acetyltransferase 2B)
- ESCO2 (establishment of sister chromatid cohesion N-acetyltransferase 2)
- GLYATL1 (glycine-N-acyltransferase like 1)
- NAT8 (N-acetyltransferase 8 (putative))
- GLYATL1B (glycine-N-acyltransferase like 1B)
- NAT8B (N-acetyltransferase 8B (putative, gene/pseudogene))
- ATAT1 (alpha tubulin acetyltransferase 1)
- NAT16 (N-acetyltransferase 16 (putative))
- NAGS (N-acetylglutamate synthase)
- GLYATL3 (glycine-N-acyltransferase like 3)
- BAAT (bile acid-CoA:amino acid N-acyltransferase)
- GCAT (glycine C-acetyltransferase)
- GLYAT (glycine-N-acyltransferase)
- GLYATL2 (glycine-N-acyltransferase like 2)
- ASPNAT (aspartate N-acetyltransferase)

Gene list: GOMF_AMINO_ACID_ACYLTRANSFERASE_ACTIVITY
amino acid acyltransferase activity
Exact source: GO:0140379
